Organism: Homo sapiens
Source: ChEA3 tissue library, brain
Content: genes co-expressed with the factor in samples of this tissue

Co-expressed genes (300):
FEM1AP2, CH507-210P18.3, FAM220BP, HES5, FAM220CP, IGDCC3, SOX3, RPS24, IRX3, STAB1, AC016739.2, PCDH8, RGMA, RPS21, RPS13, RP11-29A2.1, RPL36, RPL28, RPS2, ZFP36L1, GCSH, CTB-63M22.1, RPL10A, RANBP1, CHCHD2,
HS3ST3A1, RPL22, RPL7A, RPLP0P2, HNRNPD, RPL37A, RPL17-C18orf32, RPL13, RPS25, RPL12, RPL13A, RP11-452G18.2, POU3F2, RP11-864N7.2, ZNF90, RPL11, RPL23A, RPL3P4, NUCLEOLIN, AC018738.2, RPSA, RP11-254G11.1, RPS16, RPL38, RPL35,
FOXB1, H1-4, AC010970.2, RPS18, HOXD8, RPL17, DEK, PRDM13, CTD-2287O16.1, RP11-36C20.1, WNT7A, FAM181B, RPL23AP17, RPL35A, RP11-475C16.1, RPL27, KATNBL1P2, AC006386.1, AC012005.1, MCMDC2, RPS5, RPS28, RPL23, RPL26, MTRF1LP2,
SNRPF, NACA4P, COX5A, RPSAP62, RP3-417G15.1, NME2, H3C12, HOXC4, CHCHD1, RPL32, TMA16, SHISA3, IMP3, CENPH, ANP32B, MZT2B, MTRNR2L5, MRPL14, RPS28P7, RPS12, ACKR3, LSM4, TSPAN18, RPS8, IGF2BP1,
RPLP2, RPS15, RP11-278J20.2, HOXB4, FABP5, HNRNPM, MTRNR2L3, AC004556.1, NACA, RPL24, RPS26, DTX4, RP4-765C7.2, FAM110A, TMA7, RPL18, PABPC1, MTCO3P22, RP11-691N7.6, GADD45GIP1, HES4, CIAO2A, RCN1, PTRHD1, UXT,
RPS6, ANKRD19P, RP11-621K7.1, SELENOH, PDPN, RPL36AL, TCF7L2, NOP53, RPS19, GLI2, RPL19, RPS23, FZD2, NAP1L1P1, RPS17, HMGB1P5, TIMM10, CSTB, RPS20, MITD1, ATP5F1AP2, CRABP2, RACK1, H2AC12, HOXB2,
NUDT1, RPS4XP1, SRSF9, UBA52, NDUFS5P3, TRIM71, PRDM8, UQCRFS1, SERBP1, RP3-476K8.4, SMARCC1, RMND5B, BTF3, SNRPD1, GREB1, AC090498.1, RPL10AP2, E2F3, RPL6, FAU, RP4-813F11.3, RP11-408E5.8, BTG4P1, USP9YP36, RP13-34L8.7,
RP11-427G18.1, AC006070.12, IGHV1-68, CTB-83J4.3, PPBPP1, RP11-390C19.1, CTD-3073N11.7, RP11-529O20.2, RP1-90J4.2, RP11-275O4.4, OR7G15P, RP5-964H19.4, AC114755.2, DASS-397D15.4, IGLVV-66, RPL37P21, RP11-552J9.11, IGHVII-67-1, RPL22P5, RP11-557C9.3, ZNF519P2, AP000351.4, CTD-3216D2.4, RP5-1004I9.2, HPRT1P3,
OR5M14P, RP11-790L1.3, CH17-184J24.3, CH17-184J24.4, CH17-220P3.1, CH17-220P3.2, CH17-220P3.3, MTND4LP31, AC018902.1, AL049872.1, RP11-586K12.7, RP11-468N14.3, MTND1P1, AC005042.1, AC006499.9, AC008622.1, AC010518.2, AC011380.1, AC012363.1, AC016734.1, AC022210.1, AC026449.1, AC055866.1, AC063956.1, AC063956.2,
AC069499.1, AC073130.2, AC098784.1, AC104581.1, AC105009.1, AL135842.1, AL138751.1, AL158839.1, AL162426.1, AL356135.1, AP001888.1, CH17-184J24.5, CR759815.1, CR847794.1, CT476828.15, CT476828.7, CT476828.8, GU182339.12, GU182339.6, GU182343.5, GU182347.12, GU182352.6, GU182354.3, GU182354.5, GU182358.3,
IGHD1-1, IGHD1-14, IGHD1-20, IGHD1-26, IGHD1-7, IGHD1OR15-1A, IGHD1OR15-1B, IGHD2-15, IGHD2-2, IGHD2-21, IGHD2-8, IGHD3-16, IGHD3-22, IGHD3-3, IGHD3-9, IGHD4-11, IGHD4-17, IGHD4-23, IGHD4-4, IGHD4OR15-4A, IGHD4OR15-4B, IGHD5-12, IGHD5-18, IGHD5-24, IGHD5-5,
IGHD5OR15-5A, IGHD5OR15-5B, IGHD6-13, IGHD6-19, IGHD6-25, IGHD6-6, IGHD7-27, IGHVIII-22-2, MICG, NMTRS-TGA3-1, RP1-66C13.2, RP11-145M9.2, RP11-157B13.10, RP11-324E6.8, RP11-467N20.8, RP4-655C5.7, RP6-166C19.18, RP6-166C19.23, TEX28P1, TEX28P2, TRBD1, TRDD1, TRDD2, TRDD3, USP9YP24

Transcription factor: DBX2 (developing brain homeobox 2)
